Structure: embryonic frontal ganglion
Species: Drosophila melanogaster
Database: Alliance of Genome Resources curated wild-type expression
Description: A small paired ganglion of the embryonic stomatogastric nervous system attached to the anterior surface of the brain. It consists of approximately 25-30 neurons that form a U-shaped ganglion wedged between the anterior aspect of the brain hemispheres and the dorsal pharynx. The somata of the neurons surround a sparse neuropil domain and are enclosed in a glial sheath. Lateral projections from these neurons form the frontal connective. Medial projections that turn anteriorly on reaching the midline form the frontal nerve. Medial projections that turn posteriorly on reaching the midline form the recurrent nerve.
Identifier: FBbt:00005668
Parent terms: is a frontal ganglion; is a anterior ectoderm derivative; part of embryonic stomatogastric nervous system

Genes expressed here (8):
- ab (abrupt): (embryonic stage 15, in situ reporter) PMID:7884047; (embryonic stage 16, in situ reporter) PMID:7884047
- amon (amontillado): (embryonic stage 17, northern) PMID:10436051
- CG1698 (uncharacterized protein): (embryonic stage 14, RNA in situ); (embryonic stage 15, RNA in situ); 2 more
- CG5849 (uncharacterized protein): (embryonic stage 15, RNA in situ); (embryonic stage 14, RNA in situ); 2 more
- dmrt93B (doublesex-Mab related 93B): (embryonic stage 15, RNA in situ); (embryonic stage 13, RNA in situ); 2 more
- rau (rau): (embryonic stage 16, RNA in situ); (embryonic stage 15, RNA in situ); 2 more
- Ret (Ret oncogene): (embryonic stage 15, RNA in situ) PMID:26053861
- tup (tailup): (embryonic stage 13, RNA in situ); (embryonic stage 16, RNA in situ); 2 more
